GO term: circumnutation
Species: Arabidopsis thaliana
Database: Gene Ontology annotations
Description: The organismal movement by which the tip of a plant organ follows a spiral pattern as a consequence of growth.
Identifier: GO:0010031
Parent terms: is a multicellular organismal movement
Aspect: biological process
Evidence codes: IBA biological aspect of ancestor; IMP mutant phenotype

Genes annotated directly (7):
- AT1G50890 (ARM repeat superfamily protein): involved in, IBA
- ELF3 (hydroxyproline-rich glycoprotein family protein): acts upstream of or within, IMP PMID:15908440
- SGR5 (C2H2-like zinc finger protein): acts upstream of or within, IMP PMID:18259878
- TNO1 (TGN-related, localized SYP41 interacting protein): acts upstream of or within, IMP PMID:28399805
- TOC1 (CCT motif -containing response regulator protein): acts upstream of or within, IMP PMID:15908440
- TOR1 (ARM repeat superfamily protein): acts upstream of or within, IMP PMID:11003843 | involved in, IBA
- WDL1 (WVD2-like 1): acts upstream of or within, IMP PMID:12586874
